# Macrophage, Liver, Combined hepatocellular carcinoma and cholangiocarcinoma

Organism: Homo sapiens
Source: CellMarker 2.0
Tissue: Liver
Condition: Combined hepatocellular carcinoma and cholangiocarcinoma

Marker genes (1):
- CD163 (CD163 molecule): experiment (PMID 32508015)

Cell Ontology: CL:0000235
Papers: The distribution of immune cells within combined hepatocellular carcinoma and cholangiocarcinoma predicts clinical outcome. Clinical and translational medicine 2020 (PMID 32508015)
